# Early GABAergic neuron, Brain

Organism: Mus musculus
Source: CellMarker 2.0
Tissue: Brain
Condition: normal

Marker genes (2):
- Dll1 (delta like canonical Notch ligand 1): experiment (PMID 33053343)
- Mfng (MFNG O-fucosylpeptide 3-beta-N-acetylglucosaminyltransferase): experiment (PMID 33053343)

Papers: Molecular Fingerprint and Developmental Regulation of the Tegmental GABAergic and Glutamatergic Neurons Derived from the Anterior Hindbrain. Cell reports 2020 (PMID 33053343)
